oxidized pyrimidine nucleobase lesion DNA N-glycosylase activity
Macaca mulatta, Gene Ontology annotations

Catalysis of the removal oxidized pyrimidine bases by cleaving the N-C1' glycosidic bond between the oxidized pyrimidine and the deoxyribose sugar. The reaction involves formation of a covalent enzyme-pyrimidine base intermediate. Release of the enzyme and free base by a beta-elimination or a beta, gamma-elimination mechanism results in the cleavage of the DNA backbone 3' of the apyrimidinic (AP) site.

Identifier: GO:0000703
Synonyms: oxidized pyrimidine base lesion DNA N-glycosylase activity
Parent terms: is a oxidized base lesion DNA N-glycosylase activity
Aspect: molecular function
Evidence codes: IBA biological aspect of ancestor; IEA electronic annotation

Genes annotated directly (1):
- NTHL1 (nth like DNA glycosylase 1): enables, IBA; IEA
